Gene set: Conditioning, Classical
Species: Homo sapiens
Database: Harmonizome dataset HuGE Navigator Gene-Phenotype Associations
Set type: phenotype
Association: gene-phenotype associations by automated GWAS curation
Measurement: genetic association by text-mining

Genes (8):
- NPSR1 (neuropeptide S receptor 1)
- CRHR1 (corticotropin releasing hormone receptor 1)
- GRIN2A (glutamate ionotropic receptor NMDA type subunit 2A)
- ADCYAP1R1 (ADCYAP receptor type I)
- SLC6A4 (solute carrier family 6 member 4)
- BDNF (brain derived neurotrophic factor)
- MAOA (monoamine oxidase A)
- ADCYAP1 (adenylate cyclase activating polypeptide 1)
